Disease: paroxysmal nocturnal hemoglobinuria
Species: Xenopus laevis
Database: Alliance of Genome Resources disease annotations
Description: An acquired hemolytic anemia that is characterized by abdominal pain, hematuria, esophageal dysmotility and thrombosis, has material basis in defect in the cell membrane glycosyl phosphatidylinositols that protect red blood cells from the innate complement immune system.
Identifier: DOID:0060284
Synonyms: cold paroxysmal hemoglobinuria; Marchiafava Micheli Syndrome; paroxysmal hemoglobinuria
Parent terms: is a myelodysplastic syndrome; is a hemoglobinuria
Evidence codes: IEA electronic annotation

Associated genes (7):
- c3.L (complement C3 L homeolog): implicated via orthology, IEA based on C3 (Hsa)
- c3.S (complement C3 S homeolog): implicated via orthology, IEA based on C3 (Hsa)
- c5.L (complement C5 L homeolog): implicated via orthology, IEA based on C5 (Hsa)
- cxcr4.L (C-X-C motif chemokine receptor 4 L homeolog): marker via orthology, IEA based on CXCR4 (Hsa)
- cxcr4.S (C-X-C motif chemokine receptor 4 S homeolog): marker via orthology, IEA based on CXCR4 (Hsa)
- piga.L (phosphatidylinositol glycan anchor biosynthesis class A L homeolog): implicated via orthology, IEA based on PIGA (Hsa)
- pigt.L (phosphatidylinositol glycan anchor biosynthesis class T L homeolog): implicated via orthology, IEA based on PIGT (Hsa)
